Organism: Mus musculus
Source: Mouse Genome Informatics, Mammalian Phenotype annotations of single-gene genotypes

Genes whose perturbation gives this phenotype (4):
- Tyr (tyrosinase): Tyr<c-2J>/Tyr<c-2J> PMID:16988713
- Mc1r (melanocortin 1 receptor): Mc1r<e>/Mc1r<e> PMID:16988713
- Krt14 (keratin 14): Krt14<tm1(Krt10)Pko>/Krt14<tm1(Krt10)Pko> PMID:17118961
- Relb (Relb proto-oncogene, NFKB subunit): Relb<tm1Brv>/Relb<tm1Brv> PMID:10940923

Further genes annotated to more specific terms (12):
- Casp3 (caspase 3)
- Cebpb (CCAAT/enhancer binding protein beta)
- Esr2 (estrogen receptor 2 (beta))
- Ikbkg (inhibitor of kappaB kinase gamma)
- Klf10 (Kruppel-like transcription factor 10)
- Lgals7 (lectin, galactose binding, soluble 7)
- Map3k6 (mitogen-activated protein kinase kinase kinase 6)
- Pkp3 (plakophilin 3)
- Ppard (peroxisome proliferator activator receptor delta)
- Prdx1 (peroxiredoxin 1)
- Sharpin (SHANK-associated RH domain interacting protein)
- Trex2 (three prime repair exonuclease 2)

Phenotype: abnormal keratinocyte apoptosis
aberrant programmed cell death or anomaly in the number of the cells of the epidermis that produce keratin in the process of differentiating into the dead and fully keratinized cells of the stratum corneum
Identifier: MP:0001224
Parent terms: is a abnormal apoptosis; is a abnormal keratinocyte physiology
Child terms with annotated genes: increased keratinocyte apoptosis (9); decreased keratinocyte apoptosis (3)
